Organism: Homo sapiens
Source: Human Phenotype Ontology gene annotations

Genes with this phenotype in their diseases (57):
- AKT3 (AKT serine/threonine kinase 3): Hemimegalencephaly (ORPHA:99802, frequent)
- ARX (aristaless related homeobox): developmental and epileptic encephalopathy, 1 (OMIM:308350, 1/2); Early infantile developmental and epileptic encephalopathy (ORPHA:1934, very frequent)
- ATP1A2 (ATPase Na+/K+ transporting subunit alpha 2): Alternating hemiplegia of childhood (ORPHA:2131, occasional); Familial or sporadic hemiplegic migraine (ORPHA:569, very frequent); migraine, familial hemiplegic, 2 (OMIM:602481, 1/8)
- ATP1A3 (ATPase Na+/K+ transporting subunit alpha 3): Alternating hemiplegia of childhood (ORPHA:2131, occasional)
- ATXN10 (ataxin 10): Spinocerebellar ataxia type 10 (ORPHA:98761, occasional)
- BTD (biotinidase): Biotinidase deficiency (ORPHA:79241, occasional)
- CACNA1A (calcium voltage-gated channel subunit alpha1 A): Alternating hemiplegia of childhood (ORPHA:2131, occasional); Familial or sporadic hemiplegic migraine (ORPHA:569, very frequent)
- CACNA1E (calcium voltage-gated channel subunit alpha1 E): Early infantile developmental and epileptic encephalopathy (ORPHA:1934, very frequent)
- CASK (calcium/calmodulin dependent serine protein kinase): Early infantile developmental and epileptic encephalopathy (ORPHA:1934, very frequent)
- CDKL5 (cyclin dependent kinase like 5): Early infantile developmental and epileptic encephalopathy (ORPHA:1934, very frequent)
- DMXL2 (Dmx like 2): Early infantile developmental and epileptic encephalopathy (ORPHA:1934, very frequent)
- DPAGT1 (dolichyl-phosphate N-acetylglucosaminephosphotransferase 1): DPAGT1-CDG (ORPHA:86309, occasional)
- DPYD (dihydropyrimidine dehydrogenase): Dihydropyrimidine dehydrogenase deficiency (ORPHA:1675, occasional)
- ERMARD (ER membrane associated RNA degradation): periventricular nodular heterotopia 6 (OMIM:615544, 1/1)
- FAR1 (fatty acyl-CoA reductase 1): spastic paraparesis-cataracts-speech delay syndrome (OMIM:619338, 2/12)
- GNAO1 (G protein subunit alpha o1): Early infantile developmental and epileptic encephalopathy (ORPHA:1934, very frequent)
- GRIN1 (glutamate ionotropic receptor NMDA type subunit 1): Early infantile developmental and epileptic encephalopathy (ORPHA:1934, very frequent); Bilateral generalized polymicrogyria (ORPHA:208447, occasional)
- GRIN2A (glutamate ionotropic receptor NMDA type subunit 2A): Developmental and epileptic encephalopathy with spike-wave activation in sleep (ORPHA:725, frequent); Landau-Kleffner syndrome (ORPHA:98818, frequent)
- GRM7 (glutamate metabotropic receptor 7): Early infantile developmental and epileptic encephalopathy (ORPHA:1934, very frequent)
- KCNA1 (potassium voltage-gated channel subfamily A member 1): Early infantile developmental and epileptic encephalopathy (ORPHA:1934, very frequent)
- KCNH5 (potassium voltage-gated channel subfamily H member 5): developmental and epileptic encephalopathy 112 (OMIM:620537, 5/5)
- KCNQ2 (potassium voltage-gated channel subfamily Q member 2): Self-limited infantile epilepsy (ORPHA:306, frequent)
- KCNQ3 (potassium voltage-gated channel subfamily Q member 3): Self-limited infantile epilepsy (ORPHA:306, frequent)
- KCNT1 (potassium sodium-activated channel subfamily T member 1): developmental and epileptic encephalopathy, 14 (OMIM:614959, 4/4)
- LGI1 (leucine rich glioma inactivated 1): Early infantile developmental and epileptic encephalopathy (ORPHA:1934, very frequent)
- MRAP (melanocortin 2 receptor accessory protein): glucocorticoid deficiency 2 (OMIM:607398, 1/1)
- MT-TL2 (mitochondrially encoded tRNA leucine 2 (CUN)): Alternating hemiplegia of childhood (ORPHA:2131, occasional)
- MTOR (mechanistic target of rapamycin kinase): Hemimegalencephaly (ORPHA:99802, frequent)
- NDUFA2 (NADH:ubiquinone oxidoreductase subunit A2): mitochondrial complex I deficiency, nuclear type 13 (OMIM:618235, 1/2)
- NDUFAF6 (NADH:ubiquinone oxidoreductase complex assembly factor 6): mitochondrial complex I deficiency, nuclear type 17 (OMIM:618239, 2/2)
- NEUROD2 (neuronal differentiation 2): Early infantile developmental and epileptic encephalopathy (ORPHA:1934, very frequent)
- NR4A2 (nuclear receptor subfamily 4 group A member 2): intellectual developmental disorder with language impairment and early-onset DOPA-responsive dystonia-parkinsonism (OMIM:619911, 1/1)
- PAFAH1B1 (platelet activating factor acetylhydrolase 1b regulatory subunit 1): Lissencephaly due to LIS1 mutation (ORPHA:95232, occasional)
- PIGP (phosphatidylinositol glycan anchor biosynthesis class P): Early infantile developmental and epileptic encephalopathy (ORPHA:1934, very frequent)
- PIGQ (phosphatidylinositol glycan anchor biosynthesis class Q): Early infantile developmental and epileptic encephalopathy (ORPHA:1934, very frequent)
- PIK3CA (phosphatidylinositol-4,5-bisphosphate 3-kinase catalytic subunit alpha): Hemimegalencephaly (ORPHA:99802, frequent)
- PNKP (polynucleotide kinase 3'-phosphatase): Early infantile developmental and epileptic encephalopathy (ORPHA:1934, very frequent)
- PPP3CA (protein phosphatase 3 catalytic subunit alpha): developmental and epileptic encephalopathy 91 (OMIM:617711, 1/6)
- PRRT2 (proline rich transmembrane protein 2): Self-limited infantile epilepsy (ORPHA:306, frequent); Familial or sporadic hemiplegic migraine (ORPHA:569, very frequent)
- PTPN23 (protein tyrosine phosphatase non-receptor type 23): neurodevelopmental disorder and structural brain anomalies with or without seizures and spasticity (OMIM:618890, 1/1)
- RHOBTB2 (Rho related BTB domain containing 2): Alternating hemiplegia of childhood (ORPHA:2131, occasional); Early infantile developmental and epileptic encephalopathy (ORPHA:1934, very frequent)
- SCN1A (sodium voltage-gated channel alpha subunit 1): Familial or sporadic hemiplegic migraine (ORPHA:569, very frequent)
- SCN1B (sodium voltage-gated channel beta subunit 1): Early infantile developmental and epileptic encephalopathy (ORPHA:1934, very frequent)
- SCN2A (sodium voltage-gated channel alpha subunit 2): Alternating hemiplegia of childhood (ORPHA:2131, occasional); Self-limited infantile epilepsy (ORPHA:306, frequent); Early infantile developmental and epileptic encephalopathy (ORPHA:1934, very frequent)
- SCN8A (sodium voltage-gated channel alpha subunit 8): Self-limited infantile epilepsy (ORPHA:306, frequent)
- SIK1 (salt inducible kinase 1): Early infantile developmental and epileptic encephalopathy (ORPHA:1934, very frequent)
- SLC1A3 (solute carrier family 1 member 3): Alternating hemiplegia of childhood (ORPHA:2131, occasional)
- SLC25A22 (solute carrier family 25 member 22): Early infantile developmental and epileptic encephalopathy (ORPHA:1934, very frequent)
- SLC2A1 (solute carrier family 2 member 1): Alternating hemiplegia of childhood (ORPHA:2131, occasional)
- SLC32A1 (solute carrier family 32 member 1): Early infantile developmental and epileptic encephalopathy (ORPHA:1934, very frequent)
- SLC35A3 (solute carrier family 35 member A3): autism spectrum disorder - epilepsy - arthrogryposis syndrome (OMIM:615553, 4/8)
- SMS (spermine synthase): X-linked intellectual disability, Snyder type (ORPHA:3063, occasional)
- SNORD118 (small nucleolar RNA, C/D box 118): Leukoencephalopathy with calcifications and cysts (ORPHA:542310, occasional)
- STXBP1 (syntaxin binding protein 1): STXBP1-related developmental and epileptic encephalopathy (ORPHA:599373, occasional)
- TBC1D24 (TBC1 domain family member 24): Rolandic epilepsy-paroxysmal exercise-induced dystonia-writer's cramp syndrome (OMIM:608105, 6/6)
- TRIM8 (tripartite motif containing 8): Early infantile developmental and epileptic encephalopathy (ORPHA:1934, very frequent)
- YWHAG (tyrosine 3-monooxygenase/tryptophan 5-monooxygenase activation protein gamma): developmental and epileptic encephalopathy, 56 (OMIM:617665, 1/4)

Further genes annotated to more specific terms (63):
ADAM22, ALDH7A1, AP3D1, CABP4, CACNA1D, CACNA2D1, CAMTA1, CHRNA2, CHRNA4, CHRNB2, CLCN4, COQ4, CRH, CUX2, DEPDC5, EN1, EXTL3, FRRS1L, FZR1, GABBR2, GABRA1, GABRG2, GLUL, GLYCTK, GNB1,
GRIA3, HACE1, INPP4A, KCNK4, KCTD7, LAMC3, MICAL1, NGLY1, OTUD7A, PACS2, PCDH12, PCDH19, PEX1, PEX3, PIGA, PLCB1, PLPBP, POLG, POU4F1, PURA, PYCR2, RELN, RNU2-2, RNU5B-1, SATB1,
SCN9A, SDHA, SDHAF1, SDHB, SDHD, SLC12A5, SLC1A2, SMARCAL1, SRPX2, ST3GAL3, UFSP2, WDR45B, WWOX

Phenotype: Focal motor seizure
A type of focal-onset seizure characterized by a motor sign as its initial semiological manifestation.
Identifier: HP:0011153
Synonyms: Focal motor seizures; Localised motor seizure; Localised motor seizures; Localized motor seizure; Localized motor seizures; Partial motor seizure
Parent terms: is a Focal-onset seizure; is a Motor seizure
Child terms with annotated genes: Focal clonic seizure (47); Focal myoclonic seizure (19); Focal tonic seizure (41); Focal hyperkinetic seizure (7); Focal aware motor seizure (3); Focal impaired awareness motor seizure (4); Focal automatism seizure (12)
